# PD006898

Organism: Homo sapiens
Source: Probes & Drugs

Targets (14):
- CCNA1 (cyclin A1): biochemical pActivity 7.11
- CCNA2 (cyclin A2): biochemical pActivity 7.11
- CCNB1 (cyclin B1): biochemical pActivity 6.92
- CCNB2 (cyclin B2): biochemical pActivity 6.92
- CCNB3 (cyclin B3): biochemical pActivity 6.92
- CCND1 (cyclin D1): biochemical pActivity 7.15
- CDK1 (cyclin dependent kinase 1): biochemical pActivity 6.33
- CDK2 (cyclin dependent kinase 2): biochemical pActivity 7.11
- CDK4 (cyclin dependent kinase 4): biochemical pActivity 8.04
- CDK6 (cyclin dependent kinase 6): biochemical pActivity 7.15
- FGFR1 (fibroblast growth factor receptor 1): biochemical pActivity 5.17
- FLT1 (fms related receptor tyrosine kinase 1): biochemical pActivity 5.55
- LCK (LCK proto-oncogene, Src family tyrosine kinase): biochemical pActivity 5.64
- PDGFRB (platelet derived growth factor receptor beta): biochemical pActivity 5.3
